PMC2574672__F2
Homo sapiens, Harmonizome dataset PFOCR Pathway Figure Associations 2024

Iron-sulfur (Fe-S) cluster biogenesis in eukaryotes (Pathway Figure Optical Character Recognition, )

Study: PMC2574672
Link: https://pfocr.wikipathways.org/figures/PMC2574672__F2.html
Set type: pathway
Association: protein-pathway associations extracted from figures in published literature
Measurement: association by literature curation

Genes (12):
ABCB7 CIAO1 FDXR FES FXN GLRX5 HSCB HSPA9 ISCU NARF NUBP1 NUBP2
